# PMC3040305-10585 2010 9367 MOESM1 ESM.xls-Suppl Table S3 - TranscriptVenn-HC-STZ Down

Organism: Homo sapiens
Source: Enrichr library Rummagene signatures
Set type: gene sets mined from supplementary tables of open-access papers
Resource: https://rummagene.com/

Labelled down (35):
AREG, KRTCAP3, MARVELD2, INHBB, ESRP1, MPZL2, LLGL2, AP1S3, SLC1A1, CLDN3, TSPAN1, SLC16A14, EXPH5, TMPRSS4, CAPN8, TTC9, ERBB3, MB, MAL2, PRRG4, CLDN7, ADGRF1, SPINT1, RAB25, FGFBP1,
RAB38, SLAIN1, PTK6, PKIB, EHF, NAPRT, OVOL2, LEMD1, AGR3, PLEKHA7

Study: PMC3040305
